Organism: Escherichia coli K-12 MG1655
Source: iModulonDB, dataset precise815
Method: independent component analysis of an RNA expression compendium
Expression variance explained: 0.51%

Member genes:
- ykgO (b4506): putative ribosomal protein [Translation, ribosomal structure and biogenesis]
- insE-1 (b0298): IS3 element protein InsE [Replication, recombination and repair]
- insF-1 (b0299): IS3 element protein InsF [Replication, recombination and repair]
- yahM (b0327): uncharacterized protein YahM
- insC-1 (b0360): IS2 element protein InsA [Replication, recombination and repair]
- insD-1 (b0361): IS2 element protein [Replication, recombination and repair]
- insE-3 (b0540): DLP12 prophage; IS3 element protein InsE [Replication, recombination and repair]
- insF-3 (b0541): DLP12 prophage; IS3 element protein InsF [Replication, recombination and repair]
- ybgU (b4735): protein YbgU
- insA-4 (b4516): IS1 protein InsA [Replication, recombination and repair]
- insB-4 (b0988): IS1 protein InsB [Replication, recombination and repair]
- insH21 (b4711): IS5 transposase and trans-activator [Replication, recombination and repair]
- ymiA (b4522): uncharacterized protein YmiA
- insH-4 (b1331): IS5 transposase and trans-activator [Replication, recombination and repair]
- insI-2 (b1404): IS30 transposase [Replication, recombination and repair]
- hokB (b4428): toxin HokB [Function unknown]
- mokB (b1420): putative regulatory protein MokB
- ydfK (b1544): Qin prophage; cold shock protein YdfK [Transcription]
- insD-7 (b1578): Qin prophage; putative transposase [Replication, recombination and repair]
- mgrB (b1826): PhoQ kinase inhibitor [Function unknown]
- yeeW (b2006): CP4-44 prophage; putative uncharacterized protein YeeW [Function unknown]
- insE-5 (b2088): IS3 element protein InsE [Replication, recombination and repair]
- insF-5 (b2089): IS3 element protein InsF [Replication, recombination and repair]
- yohO (b4542): UPF0387 family protein YohO
- yqgD (b2941): DUF2684 domain-containing protein YqgD [Function unknown]
- insH-9 (b2982): IS5 transposase and trans-activator [Replication, recombination and repair]
- insC-5 (b3044): IS2 insertion element repressor InsA [Replication, recombination and repair]
- insD-5 (b3045): IS2 insertion element protein InsB [Replication, recombination and repair]
- yhaL (b3107): uncharacterized protein YhaL
- smf (b4473): protein Smf [Replication, recombination and repair]
- insA-6 (b3444): IS1 protein InsA [Replication, recombination and repair]
- insB-6 (b3445): IS1 protein InsB [Replication, recombination and repair]
- yicR (b3638): RadC-like JAB domain-containing protein YicR [Amino acid transport and metabolism]
- yshB (b4686): uncharacterized protein YshB
- ecnA (b4410): entericidin A lipoprotein, antidote to entericidin B [Function unknown]
- insC-6 (b4272): KpLE2 phage-like element; IS2 insertion element repressor InsA [Replication, recombination and repair]
- insD-6 (b4273): KpLE2 phage-like element; IS2 insertion element protein InsB [Replication, recombination and repair]

iModulon: Single Reads iModulon
Category: Unknown
